postsynaptic density membrane
Homo sapiens, Harmonizome dataset GO Cellular Component Annotations 2023

Link: http://amigo.geneontology.org/amigo/term/GO:0098839
Set type: cellular component
Association: gene-cellular component associations from curated gene annotations
Measurement: association by literature curation

Genes (35):
- GRID1 (glutamate ionotropic receptor delta type subunit 1)
- GRIA1 (glutamate ionotropic receptor AMPA type subunit 1)
- GRIA4 (glutamate ionotropic receptor AMPA type subunit 4)
- GRIK4 (glutamate ionotropic receptor kainate type subunit 4)
- GRIK1 (glutamate ionotropic receptor kainate type subunit 1)
- GRIN3B (glutamate ionotropic receptor NMDA type subunit 3B)
- ATP2B2 (ATPase plasma membrane Ca2+ transporting 2)
- GRIK3 (glutamate ionotropic receptor kainate type subunit 3)
- GRIK5 (glutamate ionotropic receptor kainate type subunit 5)
- CACNG7 (calcium voltage-gated channel auxiliary subunit gamma 7)
- CACNG3 (calcium voltage-gated channel auxiliary subunit gamma 3)
- PLPPR4 (phospholipid phosphatase related 4)
- GRIN3A (glutamate ionotropic receptor NMDA type subunit 3A)
- SYNDIG1 (synapse differentiation inducing 1)
- GRM1 (glutamate metabotropic receptor 1)
- GRIN2D (glutamate ionotropic receptor NMDA type subunit 2D)
- GRIN2C (glutamate ionotropic receptor NMDA type subunit 2C)
- NETO1 (neuropilin and tolloid like 1)
- PTPRS (protein tyrosine phosphatase receptor type S)
- CACNG5 (calcium voltage-gated channel auxiliary subunit gamma 5)
- GRM5 (glutamate metabotropic receptor 5)
- DLG3 (discs large MAGUK scaffold protein 3)
- GRIK2 (glutamate ionotropic receptor kainate type subunit 2)
- CACNG2 (calcium voltage-gated channel auxiliary subunit gamma 2)
- DLG2 (discs large MAGUK scaffold protein 2)
- GRIN2B (glutamate ionotropic receptor NMDA type subunit 2B)
- DLG4 (discs large MAGUK scaffold protein 4)
- CACNG8 (calcium voltage-gated channel auxiliary subunit gamma 8)
- CACNG4 (calcium voltage-gated channel auxiliary subunit gamma 4)
- GRID2 (glutamate ionotropic receptor delta type subunit 2)
- DLG1 (discs large MAGUK scaffold protein 1)
- GRIN2A (glutamate ionotropic receptor NMDA type subunit 2A)
- DAGLA (diacylglycerol lipase alpha)
- GRIA3 (glutamate ionotropic receptor AMPA type subunit 3)
- GRIA2 (glutamate ionotropic receptor AMPA type subunit 2)
